microRNA set: mmu03030 DNA replication
Species: Mus musculus
Database: miEAA, miRWalk Pathways mature

microRNAs (8):
mmu-miR-133a-3p, mmu-miR-136-5p, mmu-miR-17-5p, mmu-miR-1a-3p, mmu-miR-206-3p, mmu-miR-24-3p, mmu-miR-301b-3p, mmu-miR-541-5p
